Organism: Homo sapiens
Source: Enrichr library GO Biological Process 2026
Set type: genes annotated to a Gene Ontology biological process
Resource: http://www.geneontology.org/

Genes (19):
NHERF1, FOLR2, SLC16A12, SLC19A1, FOLR1, SLC5A6, SLC16A9, FOLR3, SLC1A4, SLC6A13, SLC6A8, SLC6A20, MGST1, SLC46A1, PDPN, SLC7A11, SLC7A9, CTNS, SLC3A1

Gene list: Modified Amino Acid Transport (GO:0072337)
